NCIH2009
Homo sapiens, Harmonizome dataset DepMap CRISPR Gene Dependency

Lung Adenocarcinoma cell line (Cancer Dependency Map)

Link: https://depmap.org/portal/cell_line/ACH-000886
Set type: cell line
Association: gene-cell line associations by sensitivity of cell line to gene knockdown
Measurement: relative cell proliferation

Genes (173):
NKX2-1, WFDC2, CEP63, IL6ST, DCLRE1C, CEP57, PPP4R3B, FBXL5, RPL10L, SUN3, ZMPSTE24, ZCCHC7, CNOT8, MDC1, CNTROB, SHLD1, EMP2, SPATS2L, EDA2R, COG5, TP53BP1, OR9A2, ZNF2, ERICH5, CEP152,
MCM9, CFAP410, JAK1, LTB4R2, APEX2, TMEM106C, MPHOSPH6, GALP, SPICE1, HSP90AB1, PIP, TTLL5, PTPRE, FAM204A, SDC1, RAD51B, OR5K3, C2CD4A, KIFC1, NELL2, OR9A4, LEFTY2, OR10G2, TASOR, PDZRN4,
STIP1, GALNT6, FTO, SPATA31A1, C5orf34, ESCO2, GIMAP6, POTEH, PLA2G4F, LCE2D, PUM1, KIF2A, KCNIP3, MTX2, DEPDC1, RAD50, CDC25B, ZNF24, NHEJ1, E2F1, SNRK, LYPLA1, KDSR, KRABD5, AJUBA,
PCM1, UPP1, BMP4, PLA2G12A, ATOSA, RNASEH2A, BAZ1A, KAT6A, POU6F1, PPP2R5E, IGLON5, RAB40A, NODAL, NDN, ROR1, CDV3, SLC32A1, STAT3, PARP1, PCSK1N, RNASEH2B, DNAJC24, GPR108, NEK1, WDR44,
TRMT1, SIPA1L3, ZFYVE19, PTP4A1, YAF2, TMEM119, EOLA2, RBM47, RNASEH2C, SAMHD1, FKBPL, CZIB, PTGDR2, ATM, C1QL1, NRM, SLPI, MKRN3, MEA1, CIP2A, TPRA1, RGS21, FZR1, FAHD2A, ANAPC13,
DTD2, SLX9, TENT4B, SPATA31A7, MKLN1, ZC3HAV1L, ZNF236, FBXO10, ASIC1, TM4SF5, ZNF771, WNT1, KRT10, HSP90AA1, ZNF273, OR10J5, PALB2, VEZT, FOXA1, TOMM5, EPHX4, CHD8, PPP1R13L, HTN3, PRR30,
DHX35, SLC7A8, DDX4, NDRG2, BRPF1, TP53I3, SLC18A3, LCE1B, SNX21, KLK8, OR5H15, PRSS50, FMO1, CRYBA4, CCM2L, ALKAL1, HMCES, SUN5, HK2, KLHL40, SMR3A, OCM2, XRCC4
